Organism: Homo sapiens
Source: Enrichr library GO Biological Process 2026
Set type: genes annotated to a Gene Ontology biological process
Resource: http://www.geneontology.org/

Genes (12):
HIF1A, PINK1, MCL1, PYCR1, NONO, PRKN, TREM2, PARK7, FBXO7, ATF4, FBXW7, PRODH

Gene set: Regulation of Oxidative Stress-Induced Neuron Intrinsic Apoptotic Signaling Pathway (GO:1903376)
